GO term: negative regulation of mitotic actomyosin contractile ring assembly
Species: Schizosaccharomyces pombe
Database: Gene Ontology annotations
Description: Any process that stops, prevents or reduces the frequency, rate or extent of mitotic actomyosin contractile ring assembly.
Identifier: GO:1903500
Synonyms: down regulation of actomyosin contractile ring assembly involved in cytokinesis after mitosis; down regulation of contractile ring assembly involved in mitotic cytokinesis; down regulation of cytokinesis, actomyosin contractile ring assembly involved in mitotic cytokinesis; down regulation of mitotic actomyosin contractile ring assembly; down-regulation of actomyosin contractile ring assembly involved in cytokinesis after mitosis; down-regulation of contractile ring assembly involved in mitotic cytokinesis
Parent terms: is a negative regulation of mitotic cytokinetic process; is a regulation of mitotic actomyosin contractile ring assembly; is a negative regulation of cytokinesis, actomyosin contractile ring assembly
Regulates: negatively regulates mitotic actomyosin contractile ring assembly
Aspect: biological process
Evidence codes: EXP inferred from experiment; IMP mutant phenotype

Genes annotated directly (6):
- pom1 (DYRK family cell polarity protein kinase Pom1): involved in, IMP PMID:36749320
- pck1 (protein kinase C (PKC)-like Pck1): involved in, IMP PMID:36749320
- shk1 (PAK-like kinase Shk1): involved in, IMP PMID:36749320
- cdc2 (cyclin-dependent protein kinase Cdk1/Cdc2): involved in, IMP PMID:29343550
- sty1 (mitogen-activated protein kinase Sty1): involved in, EXP (happens during cellular response to actin cytoskeletal stress) PMID:32915139
- kin1 (MARK/PAR-1 kinase Kin1): involved in, IMP PMID:36749320
